Amine receptors (AMR)
Drosophila melanogaster, FlyBase gene groups

Identifier: FBgg0000178
Parent terms: subgroup of Class a gpcrs (GPCR-A)
Child terms with annotated genes: Tyramine receptors (TYRR) (3); Dopamine receptors (DOPR) (4); Octopamine receptors (OCTR) (6); Muscarinic acetylcholine receptors (MACHR) (3); Orphan amine receptors (AMR-ORPH) (1); 5-hydroxytryptamine (serotonin) gpcrs (5HTR) (5)

Tyramine receptors (TYRR) (3):
TyrRII, Oct-TyrR, TyrR

Dopamine receptors (DOPR) (4):
Dop1R1, Dop1R2, Dop2R, DopEcR

Octopamine receptors (OCTR) (6):
Octalpha2R, Oct-TyrR, Octbeta3R, Octbeta1R, Oamb, Octbeta2R

Muscarinic acetylcholine receptors (MACHR) (3):
- mAChR-A (muscarinic Acetylcholine Receptor, A-type)
- mAChR-B (muscarinic Acetylcholine Receptor, B-type)
- mAChR-C (muscarinic Acetylcholine Receptor, C-type)

Orphan amine receptors (AMR-ORPH) (1):
- CG13579 (uncharacterized protein)

5-hydroxytryptamine (serotonin) gpcrs (5HTR) (5):
5-HT1B, 5-HT7, 5-HT2A, 5-HT1A, 5-HT2B
